Disease: lung squamous cell carcinoma
Species: Mus musculus
Database: Rat Genome Database disease ontology annotations
Description: A non-small cell lung carcinoma that has material basis in the squamous cell.
Identifier: DOID:3907
Synonyms: epidermoid carcinoma of lung; epidermoid cell carcinoma of the lung; LUSC; SCC - Squamous cell carcinoma of lung; Squamous cell carcinoma of lung; squamous cell carcinoma of the lung
Parent terms: is a squamous cell carcinoma; is a lung non-small cell carcinoma
Evidence codes: IEP expression pattern; IMP mutant phenotype; ISO sequence orthology

Genes annotated directly (90):
- Alk (anaplastic lymphoma kinase): ISO from ClinVar PMID:24033266
- Arhgap44 (Rho GTPase activating protein 44): ISO PMID:28527113
- Arid1a (AT-rich interaction domain 1A): ISO from ClinVar | exacerbates, ISO PMID:32823232
- Arpc5 (actin related protein 2/3 complex, subunit 5): ISO PMID:22089643
- Atm (ataxia telangiectasia mutated): susceptibility, ISO PMID:28642860
- Atrx (ATRX, chromatin remodeler): severity, ISO PMID:31374064
- Birc5 (baculoviral IAP repeat-containing 5): disease progression, ISO PMID:31964418
- Birc6 (baculoviral IAP repeat-containing 6): ISO from ClinVar | disease progression, ISO PMID:31964418
- Bsg (basigin): ISO PMID:9154157
- Cblb (Cbl proto-oncogene b): ISO from ClinVar | disease progression, ISO PMID:29384143
- Ccnd1 (cyclin D1): disease progression, ISO PMID:27498289
- Ccnd2 (cyclin D2): ISO PMID:30308939
- Cdk4 (cyclin dependent kinase 4): ISO PMID:9751261
- Cdkn2a (cyclin dependent kinase inhibitor 2A): ISO from ClinVar PMID:10498896
- Chd4 (chromodomain helicase DNA binding protein 4): ISO PMID:28486105
- Chrna5 (cholinergic receptor, nicotinic, alpha polypeptide 5): ISO PMID:20124469 | susceptibility, ISO PMID:23314339
- Chrnb4 (cholinergic receptor, nicotinic, beta polypeptide 4): ISO PMID:20124469; ISO PMID:22945651 | susceptibility, ISO PMID:23397474
- Cln3 (CLN3 lysosomal/endosomal transmembrane protein, battenin): ISO from ClinVar PMID:28492532
- Clptm1l (CLPTM1-like): ISO PMID:24366883 | susceptibility, ISO PMID:23908149; ISO PMID:24386361
- Col5a2 (collagen, type V, alpha 2): ISO from ClinVar PMID:17576681
- Crebbp (CREB binding protein): ISO from ClinVar; ISO from ClinVar PMID:21390126
- Csf1r (colony stimulating factor 1 receptor): ISO PMID:23702648
- Ctnnb1 (catenin beta 1): ISO from ClinVar | disease progression, ISO PMID:27498289
- Cycs (cytochrome c, somatic): treatment, ISO PMID:25578497
- Cyp1b1 (cytochrome P450, family 1, subfamily b, polypeptide 1): susceptibility, ISO PMID:10739169
- Ddr2 (discoidin domain receptor family, member 2): ISO from ClinVar; ISO from ClinVar PMID:22328973; ISO PMID:22807955 | severity, ISO PMID:24885564
- Dusp6 (dual specificity phosphatase 6): susceptibility, ISO PMID:29578153
- E2f1 (E2F transcription factor 1): treatment, ISO PMID:28927142
- E2f3 (E2F transcription factor 3): ISO PMID:16938365
- Ehf (ets homologous factor): disease progression, ISO PMID:41320721
- Emx2 (empty spiracles homeobox 2): exacerbates, ISO PMID:26132438
- Ercc6 (excision repair cross-complementing rodent repair deficiency, complementation group 6): ISO PMID:31615563
- Ercc6l (excision repair cross-complementing rodent repair deficiency complementation group 6 like): ISO PMID:35150321
- Fap (fibroblast activation protein): ISO from ClinVar | disease progression, ISO PMID:26252379
- Fbn1 (fibrillin 1): ISO from ClinVar PMID:16199547
- Fbxw7 (F-box and WD-40 domain protein 7): ISO from ClinVar PMID:25741868; ISO from ClinVar PMID:28492532
- Fgf9 (fibroblast growth factor 9): ISO PMID:28440022
- Fgfr3 (fibroblast growth factor receptor 3): ISO from ClinVar PMID:10360402
- Fgfr4 (fibroblast growth factor receptor 4): disease progression, ISO PMID:29402970
- Frzb (frizzled-related protein): ISO PMID:27623992
- Fubp1 (far upstream element (FUSE) binding protein 1): ISO PMID:32481602
- Gpx1 (glutathione peroxidase 1): ISO PMID:18298806 | susceptibility, ISO PMID:16797832
- Hras (Hras proto-oncogene, GTPase): ISO from ClinVar PMID:16329078
- Idh1 (isocitrate dehydrogenase 1 (NADP+), soluble): ISO PMID:24046070
- Idh2 (isocitrate dehydrogenase 2 (NADP+), mitochondrial): ISO PMID:30128035 | severity, ISO PMID:29465809 | susceptibility, ISO PMID:27649069
- Jmjd6 (jumonji domain containing 6): disease progression, ISO PMID:41320721
- Kdm1a (lysine (K)-specific demethylase 1A): ISO from ClinVar PMID:25741868
- Kit (Kit proto-oncogene receptor tyrosine kinase): ISO from ClinVar PMID:15790786
- Kmt2d (lysine (K)-specific methyltransferase 2D): ISO from ClinVar; ISO PMID:24323028 | disease progression, ISO PMID:28177435; ISO PMID:30885352
- Lamc2 (laminin, gamma 2): disease progression, ISO PMID:23124251
- Ltbp4 (latent transforming growth factor beta binding protein 4): ISO from ClinVar PMID:28492532
- Map2k1 (mitogen-activated protein kinase kinase 1): ISO from ClinVar PMID:25741868
- Map2k7 (mitogen-activated protein kinase kinase 7): IEP PMID:31089135
- Met (met proto-oncogene, receptor tyrosine kinase): ISO from ClinVar PMID:24728327
- Mir154 (microRNA 154): ISO PMID:25386559
- Mir193a (microRNA 193a): exacerbates, ISO PMID:22282464
- Mir20a (microRNA 20a): ISO PMID:26560875
- Mir210 (microRNA 210): ISO PMID:27777637
- Mir31 (microRNA 31): ISO PMID:21658006 | severity, ISO PMID:21890451
- Mir497 (microRNA 497): ISO PMID:31115562
- Mir9-3 (microRNA 9-3): exacerbates, ISO PMID:22282464
- Nf1 (neurofibromin 1): ISO from ClinVar PMID:10712197
- Nfkb1 (nuclear factor of kappa light polypeptide gene enhancer in B cells 1, p105): ISO from ClinVar PMID:25741868
- Pdgfra (platelet derived growth factor receptor, alpha polypeptide): ISO from ClinVar PMID:24033266
- Pik3ca (phosphatidylinositol-4,5-bisphosphate 3-kinase catalytic subunit alpha): ISO from ClinVar PMID:25741868
- Pole (polymerase (DNA directed), epsilon): ISO from ClinVar | ameliorates, ISO PMID:29650000
- Prex2 (phosphatidylinositol-3,4,5-trisphosphate-dependent Rac exchange factor 2): ISO PMID:32537022
- Ptch1 (patched 1): disease progression, ISO PMID:21889114
- Pten (phosphatase and tensin homolog): ISO from ClinVar PMID:17526801
- Ptger2 (prostaglandin E receptor 2 (subtype EP2)): disease progression, ISO PMID:19212685
- Ptk2 (PTK2 protein tyrosine kinase 2): ISO from ClinVar | severity, ISO PMID:23906871
- Ptpn11 (protein tyrosine phosphatase, non-receptor type 11): ISO from ClinVar PMID:11704759
- Ptpn13 (protein tyrosine phosphatase, non-receptor type 13): ISO PMID:22245727 | severity, ISO PMID:23906871 | susceptibility, ISO PMID:19672627
- Ptprj (protein tyrosine phosphatase receptor type J): susceptibility, ISO PMID:19672627
- Rad52 (RAD52 homolog, DNA repair protein): ameliorates, IMP PMID:28415565 | susceptibility, ISO PMID:22585858
- Sftpb (surfactant associated protein B): susceptibility, ISO PMID:12107845; ISO PMID:16570259
- Slc7a5 (solute carrier family 7 (cationic amino acid transporter, y+ system), member 5): ISO PMID:19068093
- Sox30 (SRY (sex determining region Y)-box 30): disease progression, ISO PMID:26330328
- Src (src proto-oncogene, non-receptor tyrosine kinase): severity, ISO PMID:12826049
- Srsf1 (serine and arginine-rich splicing factor 1): ISO PMID:23071587
- Srsf2 (serine and arginine-rich splicing factor 2): ISO PMID:23071587
- Stk11 (serine/threonine kinase 11): ISO from ClinVar PMID:15800014; ISO from ClinVar PMID:25741868
- Sult1a1 (sulfotransferase family 1A, phenol-preferring, member 1): ISO PMID:14688021
- Tert (telomerase reverse transcriptase): susceptibility, ISO PMID:23908149; ISO PMID:31935503
- Tgfbr1 (transforming growth factor, beta receptor I): ISO from ClinVar PMID:16199547
- Trp53 (transformation related protein 53): ISO from ClinVar PMID:10064694; ISO from ClinVar PMID:10229196; ISO from ClinVar PMID:11793474; 4 more
- Trp73 (transformation related protein 73): ISO PMID:30420492 | treatment, ISO PMID:27246533
- Wwox (WW domain-containing oxidoreductase): ISO from ClinVar PMID:16199547
- Xpc (xeroderma pigmentosum, complementation group C): susceptibility, ISO PMID:15533908
- Zpbp2 (zona pellucida binding protein 2): disease progression, ISO PMID:33083119

Genes annotated directly: ISO from ClinVar (1664):
Tacc2, Ep300, Brd8, Oca2, Ruvbl2, Pou2f1, Ythdc2, Sorbs1, Obsl1, Ap3b1, Eif3k, Hycc1, Map3k9, Polr3b, Tmem131, Nipsnap2, Ankrd26, Taok3, Akap6, Snx5, Tubgcp3, Hcn1, Ncor2, Six3, Clec16a,
Lrrcc1, Rheb, Plod2, Wdr43, Otof, Ndrg1, Tomm40l, Ccdc74a, Cep89, Csnk2b, Nfkbiz, Fnip1, Klhl1, Ybx3, Fry, Abcc5, Ipo9, Nnt, Entpd6, Mical3, Dync1i2, Sipa1l1, Mrps18b, Sdc4, Gbp5,
Cdk6, Fgfr1, Fcer1a, Ttc17, Fh1, Prpf31, Mtmr10, Frk, Col4a5, Kif18a, Osbpl3, Sptbn1, Abcb8, Stat3, Pot1a, Psmd2, Sbf1, Nfix, Elf1, Wnk1, Trnau1ap, L3mbtl3, Mtr, Qpct, Tbp,
Amot, Exph5, Vps16, Dlg1, Agps, Cox10, Rbm5, Tbc1d17, Pde8b, Adamts10, Samhd1, Ankrd16, Krabd5, Gnb1, Hspa9, Pgap1, Ap5z1, Kars1, Pbxip1, Xab2, Igf2bp1, Cyp4f18, Plcb3, Klk8, Tgm1,
Ppp4r1, Gli1, Rictor, Slc44a3, Ablim2, Sf3b4, Acvr2a, Exo1, Emc7, Slc5a6, Eps15l1, Kntc1, Gse1, Arid4b, Themis, Spaca7, Klhl2, Scn2a, Gnai2, Cntnap2, Npas2, Dync2h1, Nbr1, Atp1b1, Col3a1,
Hspa8, Chuk, Gphn, Map3k20, Msn, Arid1b, Prkdc, Bspry, Trim33, Hook2, Itm2b, Enoph1, Riok3, Dgkq, Tbc1d2b, Rab10, Foxp1, Mmp16, Phb2, Anln, Uggt1, Commd7, Pik3r1, Atad2b, Rnmt,
Mutyh, Ankrd50, Chpt1, Acss1, Ptpn3, Utrn, Sulf1, Agap1, Il36g, Stk36, Mtss2, Tmcc2, Aldh16a1, Aasdh, Col12a1, Runx1t1, Hlx, Asap1, Cdh11, Siglec1, Akap9, Cers3, Rrm1, Anks1, Pag1,
Csnk1d, Eif4e2, Atp13a2, Crabp2, Kdm6a, Atg4a, Mtarc1, Smc3, Uba1, Nudcd1, Scn4a, Prdx2, Cux1, Ptk7, Sele, Chek1, Hook1, Fzr1, Arhgap12, Cramp1, Cpap, St6galnac2, Nudcd3, Rabggtb, Abca7,
Tcerg1, Stab2, Mbd1, Actr2, Ablim1, Ros1, Kif26b, Vps28, Sema3f, Phf21a, Pdgfrb, Slc37a2, Hps5, Gorasp2, Plxna3, Ttn, Kmt2c, Plxnb2, Plxdc2, Abca2, Ift74, Pkm, Arf5, Stk26, Egflam,
Ubr4, Rab5c, Copg1, Hyal4, Bin1, Cox4i1, Atg12, Col1a2, Ca11, Ccdc191, Rock2, Med27, Hspa13, Prkcb, Ska3, Lrig3, Pign, Msrb2, Ddx6, Map4, Xpnpep3, Virma, Susd6, Myh9, Sppl3,
Slc4a7, Pi4ka, Dram2, Sdk1, Ms4a7, Hnrnpl, Lrch4, Wdr54, Als2, Tnfaip2, Cacna1c, Ccdc91, Trim24, Vps39, Psmg2, Lmbrd2, Lrp1, Lama3, Tmem39b, Cdh4, Plod1, Arl5b, Grm3, Fam151b, Cdh12,
Ddx18, Rnf6, Nmrk1, Esyt2, Krt20, Pfkp, Col27a1, Slc43a1, Usp33, Pou6f2, Gde1, Cntnap4, Psmc6, Vps35l, B3glct, Eif2ak1, Slit3, Mapre1, Cluh, Dmxl2, Cped1, Lrp2, Mre11a, Vcam1, Epc2,
Herc4, Zfp711, Cdh8, Psmb4, Zdhhc23, Zbp1, Zeb2, Cngb1, Ints10, Map3k4, Rab2a, Fam98c, Scrib, Vps13d, Focad, Dlgap1, Plaa, Esrrb, Itch, Slc4a2, Scp2, Kif4, Tbc1d8b, Memo1, Cpsf3,
Endov, Cmya5, Usp15, Fn1, Nlgn3, Lin7b, Anapc1, Clcn4, Bclaf1, Dtx2, Cep120, Zfp746, Megf10, Prmt7, Cnksr1, Rbbp6, Cdc42bpg, Strap, F12, Trrap, Exoc2, Adcy9, Zmym6, Dhx36, B3gat3,
Sh2b3, Casp8, Kansl1, Aldh3b3, Dhtkd1, Slc35f1, Med23, Srf, Alms1, Ncoa3, Plxna4, Tpte, Sestd1, Braf, Cxcl16, Slc39a4, Csnk1g1, Copa, Ftsj3, Adamts20, Srsf4, Dnah9, Lpin3, Galnt13, Slc9a2,
Adam9, Nrp2, Adam17, Nedd1, Ap2m1, Mtmr11, Kank1, Gca, Tet1, Ptdss1, Plch2, Akap13, Smc5, Slc15a4, Slc25a38, Tmprss3, Slc38a9, Golgb1, Ddi2, Mettl25, Lair1, Id1, Slc8a1, Il7r, Wscd2,
Zfand4, Dcun1d4, Swt1, Zfp462, Map3k15, Wdr27, Fau, Llgl2, Secisbp2, Scel, Usp30, Ltbp1, Ifnar1, Zfp771, Fmnl3, Ints6, R3hdm1, Hspa5, Mark4, Usp16, Ube3d, Tmem175, Eefsec, Shroom2, Adamts12,
Itpkc, Ech1, Mrs2, Cr2, Nalcn, Cand1, Adamts13, F8, Atxn10, Ice1, Atp11b, Prag1, Banp, Jmjd1c, C2cd5, Capza2, Atp2c1, Slc35f3, Irs1, Tcp1, Tle1, Piga, Cul2, Astn1, Dgkd,
Zp3, Kdm4b, Pstk, Kcnh1, Ptprr, Ckap5, Mrpl14, Col5a1, Tut4, Dpysl3, Stim1, Olfml2b, Fancl, Ankk1, Unc13c, Map7, Ranbp2, Oprk1, Cwc25, Tecr, Slco1b2, Rgl1, Adgrl3, Ppfibp2, Hgf,
Ddias, Pik3c3, Nme6, Emcn, Enox2, Pros1, Nae1, Cog5, Inka2, Dars1, Bod1l, Sec31b, Nfib, Tarbp1, Haus1, Golga3, Stk3, Cep250, Zw10, Adcy3, Aida, Cwc27, Adgrb3, Uhrf1, Aacs,
Nexmif, Eif2ak4, Fip1l1, Babam2, Traf2, Clcn3, Ahcyl2, Phf2, Rab40c, Fam107b, Insr, Triobp, Rabep2, Nup210, Furin, Xpo1, Izumo4, Sntg1, Mlxipl, Lmo7, Rbl1, Pde4dip, Sel1l3, Wrn, Pparg,
Khsrp, Cntln, Rab3d, Fas, Itprid2, Fank1, Casd1, Tex10, Mthfd2, Cers5, Adgrg2, Slitrk3, Slc12a9, Gabrr1, Sqstm1, Brip1, Atmin, Pnkp, Csmd3, Nlrc5, Ltv1, Gpc2, Ltk, Pif1, Ttc7,
Yars1, Arhgap36, Lsm14b, Ptprm, Ccdc81, Pde1c, Cul1, Ss18, Ncoa2, Plpp2, Ptprc, Atp2a2, Nubp2, Ppme1, Aven, Srsf6, Otulin, Hdgf, Dsp, Pafah1b1, Slc20a2, Mctp1, Sec14l1, Abcb11, Kash5,
Plxnb3, Rab3gap1, Ppp2r2a, Spata17, Muc16, Usp36, Lrriq1, Ccna2, Llgl1, Erbb2, Hacl2, Gdap1, Pld2, Crem, Zwilch, Trp53bp2, Saxo6, Ehmt1, Pitpnb, Ccdc82, Itprid1, Parp9, Pfkfb4, Ptpre, Kif21a,
Frmd6, Mettl4, Calm3, Rbm47, Chordc1, Lcmt1, Brat1, Glg1, Shcbp1, Epb41l2, Itga7, Haghl, Hectd4, Tsc2, Prkacb, Ncam2, Qser1, Sntb1, Slc2a9, Lamp2, Mindy3, Ezh2, Xdh, Olfml2a, Sema5b,
Eif3l, Sec23ip, Smco4, Senp7, Hmgcll1, Prpf40a, Coro2a, Pdcd4, Lemd3, Ctdsp2, Ror1, Rpn2, Marchf6, Acp5, Kctd13, Fat4, Stard7, Usp34, Ctsl, Sirpa, Amd1, Gbp2, Osbpl7, Adamtsl1, Tmbim6,
Imp4, Cdk14, Ralgapb, Epb41l3, Pnpt1, Noc4l, Gtf2a1, Setd2, Heatr5a, Fibcd1, Cpne3, Rps6ka5, Elp2, Bmp1, Arhgap17, Pabpc1, Fam221a, Tle4, Itgam, Gramd1a, Sugp2, Prkcd, Polr3e, Qsox1, Rb1,
Mmadhc, Rin3, Atp7a, Fam91a1, St6galnac3, Dsg2, Kdm4c, Lrrc40, Ryr1, Arhgef26, Ehbp1, Mast3, Sidt1, Fuz, Traf7, Ric1, Maml2, Adgrv1, Man1a2, Csgalnact2, Htra2, Agl, Rab4a, Clcn2, Pitpnm1,
Cyp11a1, Unc93b1, Umod, Fat1, Cdhr3, Mtss1, Mob1b, Cnr1, Atp7b, Micu2, Tmem266, Ccdc97, Abi3bp, Ambp, Pgbd1, Polr3g, Zfp827, Galntl6, Fbxo28, Sack1c, Nrbp1, Aldh3b1, Spef2, Lama5, Pde10a,
Arpc2, Mboat2, Lrrc45, Nox4, Mta3, Ssh3, Cep164, Neu4, Plk3, Alkbh4, Osbpl6, Shtn1, Rara, Ppp3ca, Eif4g2, Xist, Smarca5, Amph, Ppp4r2, Vps13b, Tmlhe, Tmtc2, Telo2, Ank1, Anapc5,
Smg9, Ipo5, Rarg, Snd1, Dixdc1, Chd2, Iqgap3, Ash2l, Rhpn1, Thap3, Pan3, Fndc3b, Steap2, Cnot10, Larp4b, Pls1, Nlrp4c, Iars2, Itfg1, Vps8, Nup155, Il17re, Map3k1, Jpt2, Prim2,
Add3, Acat2, Cimap1d, Gpi1, Pum2, Tmf1, Ptpn6, Herc2, Pnpla6, Hp1bp3, Naa15, Slc5a12, Prrc2c, Psen1, 6430571L13Rik, Lrrk2, Gdap2, Renbp, Limch1, Gcn1, Mpzl1, Asphd2, Plekha5, Nckap1, Slc33a1,
Snx25, D130043K22Rik, Ryr2, Sp100, Gtf2h1, Srbd1, Tbc1d10a, Catsper2, Nuggc, Aqr, Timmdc1, Rxylt1, Plk1, Wdpcp, Slc16a13, Dad1, Phrf1, Vma12, Fat3, Poldip2, H3c2, Vezf1, Rpl7, Iqcn, Mybpc1,
Clvs1, Smchd1, Tnni2, Ifih1, Pfas, Zfp236, Arfgef2, Dhrs4, Spatc1l, Bmpr2, Iqck, Daw1, Inpp4b, Adgrb2, Adrm1, Pnpla3, Brwd3, Tnik, Cit, Plod3, Heatr5b, C2cd3, Tnfrsf10b, Rapgef2, Cfh,
C3, Stard3nl, Smarcb1, Zfat, Capn7, Jag1, Aldh2, Zfp438, Iqce, Hspa4l, Cenph, Arvcf, Recql4, Lama2, Dusp16, Kat8, Cacybp, Ank3, Myl6, Rasa3, Plekha7, Cnksr2, Fam120a, Prtg, Bfsp1,
Kif1b, Wdr91, 2310061I04Rik, Ccser1, Trim56, Trak2, Trmt5, Cmbl, Tm2d2, Cyp2d22, Tmco1, Arglu1, Usp37, Krt222, Tmem161b, Gid4, Mpdz, Ddx41, Cstpp1, Cep192, Ino80, Zfp277, Tnc, Tlk1, Trappc8,
Gabrg1, Pglyrp3, Ccz1, Babam1, Meis1, Morc1, Mrpl13, Prkd2, Lrrc25, Commd10, Cct3, Tmem216, Nt5c3, Ahctf1, Tmem237, Capn2, Kcnk10, Rpap3, Gnb2, Tsen34, Marchf5, Syne3, Dimt1, Rab13, Tln2,
Nsd1, Parp4, Uvssa, Nucleolin, Sgf29, Hs2st1, Cdc42bpa, Rin1, Stat4, Cdh26, Psmd1, Dscam, Scarb2, Rnf13, Pgm1, Npy5r, Fbn2, Ube3c, Psd3, Snx7, Meis3, Mapda, Ccny, Atp13a5, Fkbp15,
Chchd5, Ascc3, Tmem18, Dazap1, Fcrl5, Il1rl1, Srgap1, Wdr19, Txndc16, Shroom1, Dab2, Kcnab1, Ginm1, Vac14, Ttll9, Carm1, Nr2c1, Wdfy1, Daxx, Abhd16a, Serinc5, Zup1, Baz2a, Bltp1, Ccdc93,
Gnl3l, Gpd2, Pkp2, Ergic3, Wdfy3, Aup1, Sae1, Tafazzin, Slc45a4, Fras1, Atad2, Pard3, Fam114a1, Ythdf2, Cxxc1, Rnf8, Trim27, Pold3, Acsm5, Fmnl2, Chd1, Tmem9, Cdip1, Actr10, Notch1,
Gan, Col22a1, Med17, Nisch, Hdlbp, Gpn3, Glipr1l2, Hsd17b11, Tubgcp5, Abca3, Dmxl1, Agfg1, Prpf4, Rai14, Cog6, Grip1, Chchd6, Asap3, Gdpd3, Rhobtb2, Urb2, Rabgap1l, Ldhd, Phactr2, Cdk1,
Fer, Arhgap15, Zgrf1, Ephb3, Ddx21, Ank2, Dnaja2, Fn3k, Pip5k1a, Psmc4, Prim1, Folh1, Ibtk, Tctn2, Brdt, Mbd5, Kidins220, Fbxo40, Vangl1, Gemin2, Ubap2, Ublcp1, Dach2, Eci2, Glb1l2,
Htt, Tfr2, Krt19, Nqo2, Dip2b, Fyttd1, Farsb, Abca5, Zc3h6, Ccdc15, Slc6a3, Cdh18, Acaca, Bltp2, Ist1, Smg7, Npr2, Marco, Ttc13, Pip4p2, Notch2, Alpk1, Ccdc39, Slc15a2, Fam120b,
Brms1, Pnn, Mtch1, Phospho1, Dmtf1, Cbll1, Pcid2, Msl3, Cep162, Atp6v1a, Itga2, Sema4d, Nup98, Cntn1, Kdm5c, Plcxd1, Nuak2, Thsd7b, M6pr, Hspg2, Api5, Fam149a, Oat, Glrx3, Eny2,
Zfp821, Cpz, Hacd4, Necap1, Ush2a, Kcnma1, Scfd1, Chid1, Nup205, Optn, Afp, Cip2a, Ephx1, Ndufb5, Cct4, Itgav, Rchy1, Fbxw11, Wdr72, Ptprz1, Grm8, Dcun1d5, Thsd7a, Pip4k2b, Myh7b,
Eola1, Rabl3, Zfp622, Ciao1, Itsn1, Lce3d, Msl1, Lbhd1, Hectd1, Nsg2, Diaph2, Rasgef1a, Afap1, Lmf2, Zfp248, Tnrc6c, Ttc14, Dnajc11, Ptpra, Nt5m, Kdg4, Cntrl, AU040320, Osbpl5, Arhgap27,
Dph6, Plppr4, B3gat1, Tenm4, Gtf2f1, Tbc1d23, Plekhh3, Crygn, Lepr, Rad18, Pspc1, Steep1, Mycbp2, Acad10, Spock3, Atp5f1a, Stil, Upf3a, Rrp7a, Trip12, Efr3a, Dok1, Gtpbp10, Arl15, Adamtsl3,
Scmh1, Supt16, Sipa1l2, Prpsap2, Ecpas, Ift56, Sez6l2, Uxs1, Sdr16c5, Tc2n, Mrpl45, Tcf25, Fyco1, Spsb4, Zc3h8, Mcm4, Prkd3, Tnip1, Dnase1, Nme7, Niban2, Chd9, Fus, Sel1l2, 4930447C04Rik,
Cad, Tns4, Nav3, Itpr3, Dot1l, Fnta, Cds2, Myo5b, Mbtps1, Vps18, Dnaaf9, Wdr35, A1cf, Flna, Ubr2, Dync1h1, Smarcc1, Cc2d1a, Shank1, Mkrn2, Pdgfc, Ankrd22, 1810010H24Rik, Zkscan2, Mgat4b,
Malt1, Camk1g, Huwe1, Astn2, Timeless, Hrh2, Cd109, Epha1, Decr1, Cep43, Epha2, Afdn, Osmr, Dele1, Cnot3, Pld1, Spopl, Amn1, Maip1, Igdcc4, Abcc10, Cnnm1, Abca1, Tfap2a, Cep41,
Heatr1, Pla2r1, Tle3, Ppfia3, Mks1, Eml2, Patj, Syt11, Erg28, Ppp2r3d, Eef1akmt1, Chmp7, Satb1, Pex5l, Myo9b, Sv2b, Klra17, Klk5, Smpd4, Pus1, Kif22, Utp20, Lrrc36, Ctsz, Lrif1,
Xrn2, Pip5k1b, Madd, Znhit1, Nedd4l, Dnajc19, Eya4, Nsun6, Poglut2, Kctd3, Top1, Foxk1, Wdr70, Nup133, Rhbdd1, Tra2b, Ms4a6c, Psenen, Asap2, Dock7, Dsg3, Spag1, 6030458C11Rik, Atg7, Dhx15,
Cth, Mme, Pdpk1, Pdzd2, Col6a5, Arsa, Sbsn, Gnptab, Fbln1, Vsig10, Arhgef1, Dhx57, Chrnb2, Tbx4, Kat6a, Fstl5, Lrrc39, Stag1, Tbc1d15, Col7a1, Kcnmb3, Riok1, Nagk, A630072M18Rik, Ppp4r3b,
Maged1, Pphln1, Ranbp17, Dock4, Hsdl2, Irx2, Zzef1, Tpmt, Rrbp1, Asic2, Hdac2, Prune2, Trpm2, Mettl22, Ptpn7, Drosha, Vps13c, Lrp1b, Acp6, Mterf4, Plekhg7-ps1, Rlf, Exoc6, Itgbl1, Rras2,
Opa1, Esrrg, Prep, Ferry3, Tnrc18, Rnf213, Sertad4, Apoh, Atp6v1b2, Slc44a5, Spaca1, Clvs2, Ankrd12, Cog2, Kifc2, Myo1b, Tnpo1, Actr3, Mak16, Hoxd9, Pcgf6, Ash1l, Pds5b, Mdh1b, Rcor3,
Armc8, Smg5, Mettl23, Rps6ka1, Orc4, Med13, Thoc5, Rpgr, Pfkl, Cpsf7, Usp13, Ppfibp1, Urod, Golga5, Pask, Riok2, Crybg3, Nova1, Xrcc5, Sipa1, Sacs, Nup188, Meltf, Mthfd1l, Ext1,
Spag9, Grm4, Alpk3, Mpp7, Atp2b1, Zfp846, Vars2, Zkscan6, Antxr1, Map3k13, Sec24c, Ido1, Nacc2, Sytl2, Rnf138, Pdia5, Nop58, Rnf130, Cdca8, Tbx18, Apol9a, Ufl1, Akap8l, Hsp90b1, Daglb,
Ccdc158, Topors, Nsfl1c, Trhde, Kctd8, Fasn, Topbp1, Herpud2, Cdc40, Cd46, Tatdn1, Gm39501, Pof1b, Ark2n, Polr1a, Dcc, P2rx7, Parp1, Atp10a, Dip2c, Gmip, Megf6, Pex1, Med12, Prpf18,
Csmd1, Inpp5j, Slit2, Trim37, L3mbtl4, 4930503L19Rik, Atic, Cep95, Baiap2l1, Arhgef11, Tgfbi, Tmem38b, Fam110c, Pip4k2a, Slc41a2, Ap1g1, Lrrc59, Atg9b, Abt1, Tmem184a, Bicral, Bag4, Xylt1, Tnn, Olfm3,
Akap1, Zfp296, Sema4f, Bche, Gxylt2, Sfi1, Gm14305, Dcaf13, Tacr1, Ncstn, Fam8a1, Ak8, Cacna1b, Bbs5, Nr4a2, Rbm19, Usp49, Zranb3, Cdk12, Serpinb13, Duox2, Gtf3c3, Grb10, Boc, Arhgef10l,
Gpc6, Retreg1, Ect2l, Uba2, Nrk, Itgax, Arfgef1, Akna, Morc3, Suz12, Lrba, Nadk, Fbxo8, Ciapin1, Zbtb21, Stt3a, Mogs, Ankmy2, Phc3, Cisd1, Psma4, Abat, Zfp831, Atp5f1b, Mal,
Prom1, Sema5a, Eml3, Prss36, Bmal2, Med13l, Pld3, Rpia, Ints1, Ptpn2, Abcc2, Rims2, Stk24, Zfyve16, Rbfox2, Iqcg, Cdc27, Acacb, Arhgap25, Serpinf2, Stat1, Kif3a, Myom3, Cenpe, Or9q1,
Pik3ap1, Tmem67, Cntn4, Rbm39, Rps6kc1, Mcm6, Hgs, Nbas, Ttll5, Dmgdh, Pikfyve, Kras, Ehmt2, Kif20b, P3h1, Cep135, Foxp4, Slc25a10, Spock1, Nrdc, Dbnl, Myo15a, Nlrp2, Msln, Mon2,
Nup107, Rilpl1, Mrps5, Mettl6, Ddx3x, Srek1, Rttn, Actn4, Mga, Bdp1, Pkhd1l1, Hs3st4, Rpap1, Kat6b, Mllt10, Plekhg1, Prkcsh, Tanc2, Rab2b, Pmm1, Dip2a, Gpc3, Ep400, Wdr25, Sart1,
Senp2, Anks6, Tbrg4, Cul9, Sp4, Zdhhc21, Dcaf8, Vav3, Nsmce2, Clstn3, Nuf2, Hpx, Tmem132a, Zwint, Bbs4, Cpeb4, Fgfr2, Cpxm2, Prpf19, Pip4p1, Atr, Dpp7, Mtrr, Srpk1, Igsf21,
Taok2, Cytip, Gpr162, Ints8, Alg9, Prrg3, Emc1, Xirp2, Hecw2, Ano8, Aff4, Fsip1, Tec, Pclo, Gtf3c1, Tmem63a, Zfp148, Gak, Cdc42bpb, Socs7, Bag6, Cerk, Pcdh10, Vav2, Dsel,
Tent4a, Pla2g4d, Tlk2, Wac, Oprm1, Notch3, Grhl1, Ttk, Senp1, Rigi, Myrf, Pik3r2, Lat, Nploc4

Shown not to apply (1):
- Clptm1l : no association, ISO PMID:24861918
